MXD4 (MAX dimerization protein 4) (part 2 of 3)
Homo sapiens, GTRD 20.06

Method: at least one ChIP-seq meta-cluster of the factor in the promoter, -1000 to +100 bp from the transcription start site

Bound genes, continued:
CDKN2C, LSM14B, ENSG00000253603, DCXR-DT, LRP4-AS1, ATP5PB, PRKCH, JPT2, ENSG00000259687, AC068473.5, TMEM216, LEFTY1, H1-9P, DOLK, ANKUB1, TIGD6, LOC124900476, TYMP, COPS5, MTND5P11, TEAD3, TTC21A, AVPI1, SLC25A40, BOLA3,
SRGAP3, LOC124904642, ERAP1, ENSG00000270761, G6PD, LINC01101, SPTLC2, ENSG00000260526, ATP5MC3, AOX1, ZNF529, ZNF426, LRCH4, CTNNBL1, ENSG00000260537, BUB1, CTBP1-DT, PDGFC, UBL7, ZNF746, POFUT1, BRF1, RMI2, CSRNP2, PPP2CA,
RTEL1-TNFRSF6B, ENSG00000229498, SGMS1, ZNF266, SLC30A5, ENSG00000260285, TNK1, TPCN2, PCSK6, CATSPER2P1, PTGES3, LRP2BP, EEF1A1P45, CYP39A1, ZCCHC8, ATP1A1-AS1, ENSG00000249240, GEMIN5, SEC11A, BMS1P4, GNAQ, TMEM220-AS1, HRH3, ISCA2, MICU2,
AC093904.1, EVA1A, ECPAS, DAZAP1, TKT, LINC02593, ZGPAT, RAMP1, PSMA7, KDSR-DT, FAM162A, MRPS25, GCNT2, AAK1, ENO1, HERPUD1, ENSG00000228327, KLF16, PGS1, SLC37A3, UNG, MIR618, CEP57, EZR, NAA15,
PSME3, AKAP9, ENSG00000282206, IFT88, ADPGK, AF111167.1, AC074032.1, RAD51AP2, LRP10, FNBP1, ANAPC16, FZD9, CASTOR3P, CDC37L1-DT, IPO13, ENSG00000268186, ENSG00000269961, B3GALT9, ZNF554, MIR4512, KCTD14, PCLAF, RBM4, PIBF1, AL157904.1,
MINDY1, AC008406.3, FOXJ3, ERP29, BCKDK, ZNF83, PIP4P2, RBM12B-DT, ENSG00000261884, SIK2, SDHD, DRC4, TBCC, STXBP5, NRSN2, PCBP4, WDFY2, FXN, AC016257.1, DNAJC12, TNIP2, AC010735.2, MAPRE3, TAS1R1, GPI,
UGDH, AC068724.1, SGTA, HSPA1B, ETNK1-DT, LCA5L, BRSK1, B4GALNT1, ENSG00000267852, STARD13, PDHA1, SLC71A1, RNF169, TXNRD2, UBE2V2, ONECUT2, RESP18, ZNF551, CZIB, PRR3, TCF3, BMERB1, CCND1, CAMLG, MTERF3,
CHD2, ROR1, DMKN, AC026202.3, ABTB3, USP19, SNTB2, MRPS23, CCDC138, GNMT, CSHL1, WDR36, ENSG00000262587, RNU6-8, ERRFI1, HEATR5A-DT, C2, CTSB, ITPR3, TRABD2B, PALB2, PFDN6, POTEF, BCAP31, CCDC126,
DCLRE1B, RBFOX2, SLC38A12, TMED7, TCOF1, ENSG00000248101, GLOD4, ATP6V0D1, SLC25A20, EIF2AK4, UQCRC1, CTSH, DNAJC5, NEK10, SIRT2, BMP4, RNF115, COA3, ENSG00000152926, CLIC1, MIR4530, NR1H3, ENSG00000255104, SLC7A6OS, NKAIN4,
MYO15B, GSDMD, LOC107984948, AP2A2, CKAP5, CIAO2A, MEF2A, NCOA2, DHCR24, AC145285.3, DLG4, HAUS5, RGPD8, PPP1CB, B4GALT4, H3C12, CCT2, AC092944.1, UTP11, EPRS1, AGXT, SMARCA4, HS3ST2, FUBP1, C2CD2L,
RPH3A, MGAT1, QRSL1, THAP2, RGMB-AS1, WDR70, AP002433.1, CAPNS1, PLK1, DLK2, PSMA3-AS1, UBE2S, NOL10, RN7SL525P, SNHG8, AC016831.1, KDM7A, MANF, LOC100130612, ENSG00000272931, NEDD8, BOK, PPARGC1B, RIF1, SORBS3,
CNPY4, RALGAPA1, RPL23AP82, PCED1A, KIAA1328, RIOX2, TMEM43, MYO5B, DDX47, NEMP2, PSMD6, NOD1, TIMMDC1, SSNA1, GOSR1, PTP4A2, DHRS4-AS1, CPNE8, LSR, LINC01780, YY1, CRLF3, BCL7C, ENSG00000258620, PRKDC,
PEBP1, ODC1, ISL2, MFF-DT, OSMR, ZNF684, RPRD1A, CLK3, RPL18A, RN7SL1, CNOT10, TRIM44, ZNF32, CARHSP1, RPL36A-HNRNPH2, AC245014.1, TSPAN3, WDR55, ENSG00000244167, ZNF587, FAM120C, ENSG00000260778, CARD19, PTEN, TGFB1,
LSM8, LOC105369885, RASL10B, ZNF557, LINC01128, PCSK4, GADD45GIP1, ABITRAM, CHMP2B, HSF2BP, SPRED1, NSUN5, SLC41A3, G3BP1, GPAT4, PNPLA6, VMA22, STARD9, NLRC5, IMMP2L, HACD3, ENSG00000253720, POM121, CBLN3, HM13-IT1,
RBM45, ZNF446, RAB11FIP3, PEPD, MICB, ENSG00000261071, UMPS, HJURP, NKAP, TMEM203, HSPA4, AC112907.1, NOP58, PLEKHA8, RAB11FIP5, DHRS12, KLF11, ACAT1, MFGE8, ENSG00000279691, PMM1, PROX1, CTU1, RAMAC, HK2-DT,
SEC13, ANKRD36, RPL39, ENSG00000261054, SLC12A6, BTK, NEU1, MNS1, ATAD3B, CCND3, TERF2, LOC124904072, SLC16A1, AC242988.1, LOC124902769, ENSG00000261423, CKAP2L, CATIP, ZNRD2, ENSG00000178882, RAB11A, MARS2, SRP14-DT, ELAC2, DPY19L3,
ST3GAL3, DNAAF10, ENSG00000223473, CHMP1B, RN7SL521P, CDC14B, ENSG00000224579, MRPL24, DCK, AL390294.1, ZNF556, ASNS, FBXO22, LETM1, CDPF1, PGRMC2, CPED1, PRPF19, AC128687.2, LOC105371430, GZF1, GOLIM4, S100A2, ZNF775, TMEM187,
MCL1, RABEP1, PCOLCE2, HIBCH, KDSR, LIPC, AC068987.2, BAHCC1, KDM4C, SLC35A2, CCNB1IP1, TEX14BP, TSPEAR-AS1, SNX24, FUOM, MCEE, RCL1, ZNF180, MICAL1, ANAPC2, RPS12, DUS1L, MED24, PBRM1, AP3M1,
AP3S2, ENSG00000273270, HSPA1L, ENSG00000259738, TOR1AIP1, ST6GAL1, GGH, HSF4, RNASEH1-DT, STK33, LCMT1-AS1, SNAP25-AS1, TTLL11, SLC2A4RG, GUCY1A2, HELQ, DNAAF5, AC103952.1, SPHK1, CDK6, TNKS2-DT, CLCN7, PLXNB1, SEMA6C, RBFA,
ENSG00000272192, PEX1, ST3GAL1, IARS1, MTMR2, ZNF114, PSME2, ENSG00000228323, PAXIP1, CDKN2D, BTG3, GLTC1, SVIL, FASTKD2, MYD88, TPGS2, SCP2, NDRG1, PTRH2, SNAPC3, PSPH, TNFRSF21, DEK, DNAJC14, POC5,
CTCF, PSTK, SENP3, CPD, IQGAP2, MTERF2, ENSG00000254699, WASL, LOC101929609, SPPL2B, CTDP1, ENSG00000228816, MIER1, GIPC2, ADRM1, NAAA, FAM187A, YBEY, GUSBP11, PDPR, ENSG00000100101, UBXN2A, JUNB, NELFCD, MTR,
SDCCAG8, CARF, WWC2, SDHAF3, AC010327.5, UNC13A, NPM2, REX1BD, SNORD12C, GNAI3, ZSCAN30, FAM135B, COPE, SYT17, LOC124901405, ICAM5, LARP1, AC083843.2, NRBP1, EPB41, MRPL41, ZSWIM4, UBE2N, LRRC37A3, STARD6,
LIPA, CDK5RAP1, PARAIL, GRIA2, NCAPG, DNAJC25, NID1, SETBP1-DT, ZNF658, FKBP3, WARS1, PTPN14, APOBEC3D, AC026458.2, HERC3, UNC119, RGS6, ABCB10, IMPDH1, GUSB, PHF3, STT3B, LCMT2, MYO1C, F7,
TPH2, MINDY2, MAGOH, ABCD4, CCDC186, WASHC2C, KLB, APOC2, VANGL1, GINS2, C15orf61, PGAP6, ZNF485, EBNA1BP2, MIR924HG, SRGAP2C, XPR1, MTF2, AL451085.1, SNRPE, SNRPD3, GAREM1, DCAF17, SH3GL1, NHLRC3,
PRKAR2A-AS1, DEPDC7, PTK2, RRAGC-DT, FYN, ACOT13, ENSG00000275613, VPS11, NPM3, METTL1, NAMPT-AS1, PLIN5, BORCS7, ZNF441, SPECC1L-ADORA2A, EFR3A, DLX6, DHRS7, XXYLT1, SCNN1A, ENSG00000261220, SRSF3, ENSG00000262660, RBM18, FITM2,
MAT2B, MRPL44, YBX3, DGKE, ENSG00000230555, COA6, LAD1, CDCA5, NOP9, ZSWIM1, NPSR1-AS1, GNB1, ENSG00000268858, FAM133B, PPP2CB, ENSG00000233098, SPRY1, LINC02458, RDM1, CDKL3, USP7-AS1, LONRF3, RAI14, ANKRD39, KIAA1671,
STARD3, NDUFS8, EIF2B4, DBIL5P, PODXL2, SURF6, HSPE1-MOB4, TRIM67, ATP8B1-AS1, NUDT22, HIF1A, WASHC2FP, U2SURP-AS1, AL161937.1, COMMD1, ATPSCKMT, TNRC18, ENSG00000205794, GLI1, SPMIP4, LINC02259, TMEM62, USP53, POLD2, RAP1GAP,
ZZEF1, ZNF555, DENND1B, ZBTB34, LOC101927702, ATP5F1B, ZNF277, KLF10, ACSL3, ZNHIT1, VAMP7, CRTC3-AS1, H4C4, LINC00240, ZNF271P, SLC19A1, TTF1, TNFRSF19, LMO4, DYRK1A, AGAP1, SPMIP6, AC013546.1, MIR5708, TMEM222,
AL359878.1, SEMA6A, DNAL1, ZNF227, IGFBP6, PGBD4, NBPF12, TRMT61A, ALG6, ZCCHC10, SMLR1, PON2, MIR4525, ZNF652-AS1, BCRP8, IER3IP1, SPOP, KPNB1-DT, STK40, LDLRAD3, RNA5SP146, ITM2C, KMT2C, PTRH1, PWWP3A,
SEC24A, HMGXB3, EFEMP2, KXD1, DDX41, NIPBL, TMEM263-DT, ENSG00000267036, HAUS5-DT, MLLT1, LOC105377329, ZYG11A, SCML2, AXIN2, FAM234A, ZNF77, RP2, PRIM2, ENSG00000272896, AP5M1, ENSG00000263963, CFAP43, MASP1, BLM, ICAM3,
YWHAH, HSPA1A, PIDD1, RPL10A, SCRN3, ENSG00000278400, FCF1, MBD6, ZNF790, GRB2, GMPR2, NUDCD1, GOLGA7, ISM1, EEF1D, KNSTRN, PPFIA3, ADH6, TENT4A, SMG1P1, PIAS3, EMC4, VASN, SLC25A39, PFN2,
EML3, UTP14A, YRDC, SNORA44, REV1, MELK, EIF5B, RNVU1-6, ENSG00000240429, ENSG00000251015, TMEM106C, NOB1, NSUN2, CRAMP1, NCAPG2, TYW3, TCF12, IPPK, FOXA2, VPS8, SIGMAR1, CFAP69, MEGF9, HSPA9, SAXO1,
ZNF805, SLC27A1, DAG1, TIPE1, SIGIRR, ENSG00000272162, CEP89, LSM11, TMED4, NTAN1, ABCC12, YTHDC1, CHLSN, RWDD1, TCP11L1, SNORD104, POLR2H, ENSG00000283352, ENSG00000258539, ATPAF2, COQ10A, DYNLT2B, AC104123.1, SLC5A2, PHF1,
ZHX3, AP000347.2, AC005225.2, TUBA1B, SERPINF2, MAPDA, HPS3, TTC16, ENSG00000272104, RPS7, ENSG00000255992, IRS1, ATP11C, GEMIN7, PTMA, SMAD6, ENSG00000275646, POLR2J4, ZMYND19, NOSIP, GLUD1, PPM1K, IMPG1, OTUD6B-AS1, RSL1D1,
ENSG00000268870, LHB, ELL3, SAMD15, SLC2A6, CLIC3, SHFL, MIPEP, ENSG00000196605, MEX3D, ENSG00000243024, C9orf43, SETDB2, TENT2, NALF2, SRSF11, AP002761.2, INTS6, MPHOSPH10, KIF21B, DCAF4, SMURF1, NUDT8, APTR, FANCE,
ESYT1, ENSG00000166848, PRR5, SLTM, ZNF821, UACA, VEGFA, USP14, IQCK, AC134043.2, FBXW4, AC116036.2, RPGRIP1, ACE2-DT, NUTM1, CYB561D1, SNHG33, ENSG00000228432, H2BC15, TFG, SYBU, ERV3-1, DLC1, RPS17, PYCR3,
NDUFV3, NCBP3, ENSG00000259827, CTSV, TP53TG1, NEK6, C5orf63, POMGNT2, MISP3, TPST1, PIH1D1, SUPV3L1, ENSG00000255145, TAF1B, FBL, DUS2, NDUFS6, VAC14, RPL23AP21, SYNGR2, ELP1, AC010907.2, REEP6, MAN2B2, RBM27,
MTHFD2, UBE2D1, GAMT, ENSG00000260213, BIN3, STEAP2, NCBP2, ULK4, CDNF, SERP1, PPAT, DAPK2, RNF122, TMEM18, CLASRP, SMARCC1, EIF2A, TAF3, SLC37A2, ENSG00000229365, TFRC, ERF, STARD7, CHFR, ENSG00000279840,
SPNS1, TOR1A, DIS3, ENSG00000225640, UGT2B4, CD59, ANKRD17-DT, SNX9, U2AF1L4, ZNF34, GLRX2, AC103724.3, SNORD55, FAM241B, TKFC, ZFYVE1, KNL1, C4orf46, GPRC5C, ENSG00000271741, RNFT2, ZNF771, POLD3, NUDT18, ENSG00000271380,
PDK1, RBM34, WIPF2, STARD5, MAP3K20, RGL1, ANG, AHI1-DT, RRP9, RIOX1, FARSB, EMSY, RANBP3-DT, RLIG1, FBXO17, MIDN, VMP1, SINHCAF, LIMA1, CISD3, SEMA4B, RASSF1-AS1, LOC124907890, BPTF, OCRL,
NCOA6, NOTUM, ENSG00000260735, GTF3C5, NRL, USP36, ZNF584, ENSG00000268107, MOGAT1, PIP4P1, AC099343.2, STAG1-DT, ENSG00000225806, PFN1, ZC3H12A, ENSG00000257839, RFC1, MTPAP, TUBGCP5, AL359915.1, OSCP1, MARCHF6, MERTK, PUM3, LINC02168,
LRP1, ERICH1, NKPD1, NKX3-2, GUF1, SPHK2, UFL1, EIF4A3, GNPTG, AURKAIP1, ACTR5, XPNPEP1, ENSG00000258653, ENSG00000227589, AL161785.3, PLA2G4C, HNRNPA1, RPL31, NAMPT, AC002310.2, RN7SKP92, IL17RB, FZR1, TOM1L1, FBXO45,
ENSG00000260233, BLOC1S3, PTTG1, NUBP1, AL117332.1, TNFRSF10A, MED15P9, ENSG00000248925, CDC37, NUDCD2, GPX1, NUFIP1, MRPS26, PPHLN1, EIF4EBP3, SNHG12, ENSG00000172014, GIGYF2, ENSG00000233492, FASN, DPM2, NQO1, ENSG00000248275, ENSG00000272677, NOL9,
OSER1-DT, SRP14, R3HDM2, ZNF217, IFNAR1, DLEU2, PNPLA2, UCP2, PRKCZ, ZHX2, GSTO1, CD72, ZFAT, RPL17, ENSG00000270316, PSMD4, FLAD1, AKAIN1, KNOP1, DNA2, TEDC2, PCSK7, EBPL, ACAP3, VPS28,
CFAP57, COG1, COPS9, LHFPL4, PAFAH1B3, SAAL1, MRTO4, RPA2, THADA, AKR1A1, ZNF639, AC092720.1, ENSG00000226386, AC008572.1, PEX5, RBM17, ENSG00000283233, YAE1-DT, MHENCR, P4HA1, RMDN3, AC092117.1, SELENOOLP, FBXL18, RHBDF1,
BCAR1, OXNAD1, ENSG00000256407, C1S, EIF2B3, RN7SKP175, PKIG, ZNF549, OSBPL11, EIF2AK1, ITGAE, AC009126.1, CAMK2D, FLNA, LRRC71, NASP, RPGRIP1L, HNRNPUL2-BSCL2, RRP1B, SMIM14, ANKRD36B, ENSG00000258017, IL1RAP, POLG2, ZNF843,
PRELID2, RNF103-CHMP3, PRR11, VDAC2, CFAP298, CCN2, ADIPOR2, ENSG00000269038, CLDN1, RPS27, DCDC1, TMED2, EPHX2, SETBP1, ATXN7, CENPP, COQ8B, NCOR2, PRPF3, THUMPD2, ENSG00000233797, DCP2, PNPO, YOD1, CCDC59,
SKA1, PARGP1, PRKAB1, COQ9, ADAR, PPIP5K2, CPE, ZNF721, MRPS31P5, OLA1, RPL41, MAZ, ABCE1, ENSG00000260404, ZNF589, C19orf25, KCNAB2, ENSG00000213888, APPBP2, ABHD3, RUSF1-DT, TVP23C-CDRT4, PRPF38A, NUDT17, ENSG00000272502,
CDIPTOSP, ENSG00000164053, SUPT20H, PPM1K-DT, FBXO6, ZFYVE28, NR1D2, TIMM9, RNU12, LRRC8A, PCCB, MAN2C1, FBXW2, ARMH3, ZNF26, HNRNPL, GOLPH3, PABPN1, DHRS13, ENSG00000275395, COMMD4, ZNF398, BCKDHA, ENSG00000233396, IFT81,
PKD1, NDUFA11, GLMP, ENSG00000275386, GLT8D2, FBH1, CLP1, SPIN3, TFAP4, AC026803.2, NEK2-DT, ENSG00000272741, VAX2, YWHAE, BTF3L4, AL355472.2, RNU6ATAC, UTP4, LFNG, RWDD2B, ELP2, AP002478.2, AZIN1, FTSJ1, DHFR,
CINP, ILF3, ENSG00000220804, PIERCE1, UBE2Z, SEC31A, RAB29, Y_RNA, ESCO1, CTSA, WDR45, NELFA, INTS6-AS1, GALNT4, KIF2C, YPEL3-DT, SLC17A7, GAS2L3, MAN2A2, RESF1, OGDHL, MYCBP2-AS1, RYK, ABHD13, SGK1,
SLC12A9-AS1, ARHGAP40, NINJ1, RABL2A, PDXP-DT, TTC27, CTSD, PLEKHA4, NEMP1, TBCEL, ENSG00000225513, DCXR, WIZ, MRPS7, GORASP2, TSN, SNRPG, PSRC1, TM2D3, TGS1, CIT, AL353771.1, RCC1, RNF40, MAK16,
C4BPB, RCC2, STK4-DT, AL590787.1, CDKAL1, POGK, BBC3, SPATA7, CCDC7, ENSG00000272869, SEC14L5, DECR2, MARCKSL1, RABL2B, ZNF57, EIF4EBP1, CCDC51, AC015849.2, AL359182.1, SLC25A44, BRF2, MAPK6, TSPAN10, KDM4B, ADAMTS17,
CTSC, UHRF2, NUP98, KRT18, NAT10, PLEKHA8P1, NDUFAF5, CTNNBIP1, GTF2E1, GCFC2, CNTRL, FIRRM, MRPS28, MXI1, NEDD1, ENSG00000277072, DNER, GPSM2, PRKN, THAP6, PHKA2, AL137856.1, RPS15P2, TMEM144, PI4K2B,
ENSG00000240063, FGA, OCEL1, RPL8, ENSG00000217801, ENSG00000115239, MAN2A1, HILPDA-AS1, HLCS-AS1, SLC25A23, AGFG2, PPIL6, ENSG00000283411, ENSG00000281126, TBPL1, RNF123, PEX14, NUTM2B-AS1, DPH5, CPOX, STIMATE, BCAT1, DNAAF8, AP001107.5, VPS33B-DT,
PARG, SPCS1, ENSG00000264772, NPDC1, AC118658.1, KIF2A, RABAC1, ZBTB44-DT, STARD4, RANBP1, PDE11A, RERE, ENSG00000281010, ZPR1, CTNNA1-AS1, ENSG00000255292, TSLIG3C, SURF1, ZNF594, GGA3, ZNF581, DIDO1, PSMC5, C1orf198, SMDT1,
YTHDF2, NCAPH, SLC35B3, SLC22A23, EXOG, PTPRS, WASHC2A, B4GALT3, ADK, ZNF652, ZNF875, DBP, NECAP1, CBLB, GANAB, CNDP2, MIR4754, OSGEPL1-AS1, ENSG00000256028, LAMC1, GSPT1, GLRX3, LLPH, MSH5-SAPCD1, MCM10,
CHEK2, LOC124900217, ENSG00000178081, STXBP6, EPS8, SIDT2, SEC61A1, FAM86KP, PECR, STX18-AS1, YIPF6, RNU4-1, GMNN, RNU4-2, ENSG00000262633, RANGAP1, PLEKHF2, LIMS2, ADH5, C8orf82, CYRIB, ANKRD36C, KCTD6, LOC102723324, PIK3R4,
MORC3, STXBP5L, EGFR-AS1, ZNF596, IFT57, MTX3, ANKRD23, PURB, PTPDC1, MRPL36, EEF2, USP20, TERT, LOC124904634, TRIT1, BNIP2, AC010761.5, PHF20, ENSG00000273084, FLYWCH2, PDIA4, UBR4, NIPSNAP2, SLC39A7, CCDC150,
TUBGCP6, TDP2, ADPRS, FAF1, AC016773.1, SAFB, MYH10, DNPEP-AS1, ENSG00000144455, AC137590.2, PLA2G4D, LINC01484, PDZD9, KDM6B, PLPBP, ADAMTS7P4, CSTF3, SLC20A1, ZNF544, KLHL7, DHODH, TMEM186, STOML1, SKA3, TMEM214,
EAF2, RNF103, WDR3, POGLUT1, ASB1, AP001437.1, ENSG00000256073, TAF1A, PPCDC, ELOA-AS1, ENSG00000262304, ALKBH2, TLK2, ITPR1, THPO, DTYMK, LOC105376060, PIK3CD, DCAF12, STYXL1, HCFC1, GSX1, GYG1, STAT1, BX284668.6,
AC017100.1, PPP4R2, CARS1, SSRP1, LCMT1, SLC25A45, TMEM178B, ENSG00000226220, ARFRP1, PSMD9, SPATS2L, MASP2, ZNF202, CCT6A, BICRA, PRKCQ-AS1, ZYG11B, POLDIP2, SCFD1, ZNF562, ZNF616, ZNF326, CCNJ, SRBD1, OSGEP,
DOP1B, KCTD11, SLC25A5-AS1, MAL2, RPL34, SOCS6, ENSG00000269139, RPS10, PABIR1, KATNB1, ACYP2, ERCC6L2-AS1, BRCA1, LTO1, PTPN12, DHX33, AC010336.1, CETN3-AS1, LY6G5C, AL138831.2, ENSG00000233203, CXorf58, LDLRAD4, PACSIN2, NFKBIA,
GFI1B, CROCCP2, TRADD, MACROH2A1, ESR2, LINC01767, PABPC1, KANK1, RPS18, CPSF4, HAAO, CYLD, AGK-DT, AP1M1, EML6, PSMA6, AP1S1, TBC1D10A, CAMKK2, AP5Z1, RFESD, SAP30L, LINC00857, MED22, BHLHE40,
ITGA7, DNTTIP1, AP001178.1, RPSAP31, ZBTB4, COG6, ENSG00000283590, AC009133.4, PSKH1, PNRC1, PPP6R2, AMPD2, AC091133.3, ATM, KAT2A, CHPF2, FBXL8, NOL6, BNIP3, GPX4, NMD3, AKR1B1, LSM7, EHMT2, ZBTB22,
LANCL1, RNASEK, ENSG00000260498, CLN8-AS1, YWHAZ, MRPL3, ENSG00000259054, HID1, ZMAT2, ZNF260, ETF1, CSTF3-DT, PABIR2, TXNL4A, KCNH1, EOLA1, ASB7, ORC3, MRPL39, SCAT1, NEK5, TRIM28, TTC28, UGGT2, PARP3,
UNKL-AS1, CCDC22, TACR1-AS1, ENSG00000274760, XRCC3, ENSG00000272172, AC131235.3, C1orf53, COPS4, SPAST, LIMK2, DOT1L, PLBD2, BUB1B, SLC44A1, NABP2, ZFP90, ALDH2, ENSG00000279048, FRAT2, KAT6A, AL023806.1, SCN4B, USP34-DT, HTT,
WDFY3, RN7SL211P, CORO7, EIF3M, BOD1L1, DEPDC1, NOL8, INTS14, ALDH3A2, ITCH, ADAM9, SELENBP1, DNPEP, CHAMP1, FA2H, YBX1, PDZD11, ARHGAP45, HECTD2, CIP2A, TMEM51, PTPN18, ZNF341-AS1, NAGPA, ZNF18,
GPS1, TDRD7, ZC3H4, ATRX, GNPNAT1, TM4SF19-AS1, AC126763.1, RPL10, RER1, CDK17, ZBTB45, ZFTRAF1, MCM9, FBXL2, VPS33A, SETD6, AOPEP, RPS6KL1, CDC23, POLR2L, GLI4, AC068418.1, LRP3, EPHA5-AS1, LAMA5,
SRFBP1, PTBP3, TLE6, TEX10, PINX1, DYNC1LI2, TBC1D9B, MCU, IL5, PDZK1, CCDC47, ATG14, EEPD1, ERVK3-1, CHCHD6, ANKRA2, FGF11, UNC50, ENSG00000254678, NIPA1, ASF1B, CPLX2, E2F1, PGBD5, LRRC59,
WDR27, AC084809.1, NXN, BCKDHB, ZFR, EPS8L2, CUL2, PKP4, HAUS3, TNFAIP3, ENSG00000145979, RNU7-1, CES2, EGOT, POLR1G, RAB42, PPA2, WDR11, MRPL4, ARFGAP3, TMEM52, ENSG00000213228, THAP4, PA2G4, CPAP,
MALAT1, NTMT1, SWSAP1, INPP5B, SEZ6L2, ZNF529-AS1, SLC41A1, TUSC2, CFAP20, SBNO1-AS1, RPS2, TACO1, POLR2G, SCRN2, DNAJB1, POLR1A, LOC124901355, TMEM129, MAP3K14, FADS1, RASSF3-AS1, LOC107985532, ENSG00000273674, RELL1, EXOSC2,
EXO1, PEX3, ANP32B, HYPK, IMPACT, ZNF385A, VNN3P, ZNF580, SMPD3, TARS1, IGF2BP1, CAB39, ENSG00000228903, SNRPA1, SAP30-DT, MACO1, FRG1HP, MAGI3, MCM4, NEDD8-MDP1, NYAP1, GAPDH, GLUD1P3, MNMIP1, CC2D1A,
DDN, ENSG00000158169, SYS1-DBNDD2, CAMSAP3, SLC9A1, NAGA, SLBP, SNAP23, KPNB1, ETNK1, TMEM120A, URI1, ZNF324B, UBE2A, SRP72P2, ENSG00000269921, MAVS, ZBTB42, TRNAU1AP, ENTPD2, PLEKHB2, LARS2, LINC02008, MIR4665, YLPM1,
NNT, ABL2, CLOCK, PFDN2, CCDC83, ISG15, ZNF830, PHACTR2, CENPF, BORCS5, PFAS, USP10, SFT2D2, CASP2, HERPUD2, MCM2, TTLL13, CIDECP1, ENSG00000231770, EPHX1, CC2D2B, EIF1AX, SNX18, CCAR1, IER5,
NUP88, CDKL1, YAE1, WWP2, ULK3, PAICS, PTPA, RASGRF2, ENSG00000256825, SORBS1, AC093677.2, ATAD2B, DCAF1, EIF3I, CACNA2D4, CCS, ENSG00000273432, AC242426.3, TSGA10, MDH1B, ACP2, SLC6A11, TRAPPC6B, SACK1D, ENSG00000279692,
DHTKD1, C19orf12, FUNDC2, POLR2C, APOL6, TPRN, CRACR2B, ENSG00000263212, SMIM14-DT, ZMIZ1-AS1, NR2F6, MIR34AHG, SLC15A4, TASOR, GLRA1, USP34, TMEM232, MGMT, AIRIM, NFX1, NCAPD3, OSBPL9, SMAP1, AATF, DNAJC3-DT,
USP22, ENSG00000225506, CEP295, SIRT5, NUP50, GRN, AP001453.1, SP3, APOL2, SMYD5, ANKEF1, MTTP, PWP1, LENG8, FAU, COPG2, PSMC3, PPP2R3C, ENSG00000151327, CCHCR1, BAZ2A, TMEM169, BCAM, ENSG00000266575, KIAA0319,
SLF1, TPRKB, KICS2, PRMT7, NCOA5, SLC7A5, RPS27A, ENSG00000279259, ZNRF3, TRIP13, NUP93, NOC4L, Z93930.3, TMPPE, GATAD2A, FAT3, EXD3, ENSG00000260170, PRP4K, CLDN16, ENSG00000283245, RRM2B, FOXRED2, CERS4, RPL24,
PDCD7, ATP11B, HAPLN1, SLC6A12, SLC66A2, IQANK1, FRMD6-AS1, CENPM, LDB1, RAB3GAP2, ISOC2, MAP4, SEC14L1, TRMT10C, UBQLN1-AS1, NOP56, SPSB3, CDK11A, COX10, ENSG00000256591, UNC79, MCM3AP-AS1, CETN3, HDAC6, NPC2,
CCDC68, CPSF2, KIF4A, PIP5K1B, CDIN1, NFKBIZ, BICD2, NIFK, RUBCN, METTL25, MANEAL, RAD9A, SERINC4, CLDN23, CSRP1-AS1, PRIMPOL, ITPKA, BZW2, GSKIP, LOC105372295, RPUSD4, SRSF6, ZFYVE16, H2AZ1, ZNF593,
SLC35F6, NDEL1, MORN1, AL359711.2, HCG15, SPOCD1, ALKBH6, SEC22C, RPAIN, GOLGA7B, ACOX3, MKI67, PITPNA-AS1, RAD51AP1, ZFYVE27, KLHL12, STX6, GPR6, IDH3G, BARHL1, MTMR12, EMD, ENSG00000279212, MTG2, LINC01144,
RGS14, ANKMY1, HNF4A-AS1, ENSG00000259522, RPL9P14, MICU1, CLHC1, UBP1, FAM219A, LINC01547, SLC22A31, MPV17L, COQ7-DT, RNPS1, CSNK1G2, HYKK, REEP4, PJA1, TJAP1, ART4, SLC30A7, ENSG00000267750, HYAL3, RNU5D-1, ENSG00000279584,
TTC39C-AS1, CCDC88B, ZDHHC23, ZNF623, NARF-AS2, BTBD7, ENSG00000215790, STX10, PRPF18, ENSG00000234494, GRB7, METTL13, SMN2, AC243585.2, CHD1L, LINC03009, RILPL2, SYT8, ROCK1P1, ENSG00000283619, ZFP69, ZNF282, CEBPZ, ZNF600, CCNH,
ARHGAP11B-DT, WIPI2, ALCAM, PTGES2-DT, RAD18, ALG1, HMGCL, ABTB1, SNORD58B, ARHGAP19, TMTC4, LOC124902108, BRD2, DNAJC30, SEC23IP, PGK1, RIMOC1, ADGRE3, DXO, PSD3, HMOX2, ENSG00000255198, C11orf68, KCNC3, UBIAD1,
ALOX12P2, VPS50, MIA3, SLC25A36, XPO5, MRPL45, ENSG00000279865, KIF16B, DNAJC19, UGT2A3, ARSG, USP4, ZBTB38, KAT8, ENSG00000231160, RGP1, PNMA1, FUBP3, LRWD1, DPH2, AC012366.1, KRIT1, ENKUR, NFE2L1-DT, JMJD1C,
ENSG00000254027, CHMP4B, ESPL1, NUP54, ENSG00000250362, PHB1, CREB3L4, CS, ZFAS1, MIR1915, LAMTOR2, ENSG00000225046, LOC101927609, COMMD10, AC011005.4, ATG12, FAM76B, ATF7IP2, PKN2, CD163L1, WDR47, YIF1A, DNM1L, LINC02762, FOXK1,
OTUD6B, GTF2I, STK3, FHIP1B, BLOC1S1, ZNHIT6, NFKBIL1, HAUS7, CRKL, ENSG00000141979, TBC1D24, CD37, EPOR, DUSP6, COX5A, TUBA3FP, MTF1, SUDS3, ALMS1, FHL1P1, TIMM8A, TUT4, ENSG00000224032, SOAT1, SRP9,
GEMIN4, EDF1, WDR4, SERGEF, ARIH2, COQ4, PUS7, DOHH, APOLD1, ARL4A, UTP20, AC016027.1, KHDRBS1, MX1, KPNA2, ZFYVE9, RNF25, HNRNPR, PPP1R14B, SELENOP, LRRC3-DT, ENSG00000111850, CABLES1, GPS2, SEC1P,
POLR1B, CEP104, EMC1, PSMC4, LINC02980, AP004609.3, DRAP1, LARP1B, SNHG32, ADAP1, SSTR5, ENPP1, ZNF622, RGL2, TCERG1, C9orf163, SEPSECS, RASSF1, AP3M2, ANGPTL8, ASPHD1, ENSG00000230021, ENSG00000239969, DDX49, STX7,
ENSG00000227790, ASPH, TFDP2, MARCHF8, PTGES3L-AARSD1, CISD1, FBXL14, TSR3, WDR25, WDR45B, PSME4, ORC5, EPCAM, PTCD1, CCDC9, PIMREG, AADAT, KIFC3, C8B, MUL1, MRPL40, ARB2A, MALSU1, TRIP10, TRAPPC9,
SLC39A11, TOR4A, NIPAL3, ALDOC, SPINT2, PPM1G, NOL12, CACNB3, G6PC3, CUX1, DOCK4, JMJD7-PLA2G4B, VPS33B, MRPL17, PGAM5, PFKFB4, SPTLC1, SUSD3, BCAR3, TBC1D19, DUT, RMP64, TAOK3, SLC13A5, MFSD12,
DPY19L4, FAM91A1, ENSG00000203546, SEZ6, DIS3L, HNF4G, RPL34-DT, SNORA50C, CCAR2, TMEM181, ENSG00000260874, MRPL14, RIOK3, SLC52A2, ZNF585B, NCK1, AL732314.6, CTBP1, LOC124900430, MIR4466, AHNAK, VMA12, RPS13, BMS1, CDHR2,
POLL, RANBP2, TXNRD1, MTERF1, ENSG00000279901, GSK3B-DT, PGGT1B, ABHD14A, MKNK2, BPNT2, TNFRSF10A-DT, MIR3936HG, CCDC144NL, PLGRKT, RNF166, ZNF850, SPATA20, SLC25A25, OSER1, AC093512.1, LARP4, MCPH1-DT, IL15RA, ACTR3C, TAF9B,
ENSG00000225880, RAB3C, MEPCE, MIX23, AC119427.1, SRGAP1, PRECSIT, ENSG00000248092, CHST15, TIMM44, KLHL17, OTUB1, LINC00863, MAEA, C5orf34, GTF2A1, SEPTIN1, GAA, NDUFAF3, IRF1, ENSG00000174840, LINC02288, ENSG00000280987, CACTIN, ZNF511,
TIMM23B, KDM3A, DCUN1D3, TUBGCP2, BMS1P1, CCT6B, LUZP1, APAF1, SPCS3, MRPS34, MISFA, MIR3190, KATNAL2, FBXL17, RBM27-POU4F3, VRK2, RPL12, TRIM26, APOB, ITGB1BP2, LRRC14, SH3TC1, PCBP1-AS1, NFIB, KLC1,
CFL2, LEMD3, ATXN1L, AC004233.2, RAB8B, MAP3K8, ENSG00000249673, SCGN, NHSL1, METTL14-DT, POM121L2, SLC25A1, FBXO31, TRCR1, PRDM4, TMEM42, ANO6, TIPARP, DENND3, TYSND1, USO1, ENTREP3, PEX39, KAT14, ENSG00000256594,
NUDCD3, TLN1, CFAP99, CAB39L, RXRA, TMEM127, TAF9, ERI1, SPEF1, TRIM4, RAB35, ZNF511-PRAP1, TP53, ITGB4, AC100791.1, SNORA24, WDR24, SLIRP, AC016738.1, MCM3, AC110769.2, NOLC1, VPS35L, TMCC2, CCDC6
